Organism: Bos taurus
Source: Gene Ontology annotations
Aspect: biological process
Evidence codes: IBA biological aspect of ancestor; IEA electronic annotation

Genes annotated directly (2):
- HTR2B (5-hydroxytryptamine receptor 2B): involved in, IEA
- PTGER3 (prostaglandin E receptor 3): involved in, IBA

Further genes annotated to more specific terms (1):
- SCN11A (sodium voltage-gated channel alpha subunit 11)

GO term: intestine smooth muscle contraction
A process in which force is generated within smooth muscle tissue, resulting in a change in muscle geometry. This process occurs in the intestine. Force generation involves a chemo-mechanical energy conversion step that is carried out by the actin/myosin complex activity, which generates force through ATP hydrolysis. The intestine is the section of the alimentary canal from the stomach to the anal canal. It includes the large intestine and small intestine.
Identifier: GO:0014827
Parent terms: is a phasic smooth muscle contraction; is a gastro-intestinal system smooth muscle contraction
Child terms with annotated genes: small intestine smooth muscle contraction (1)
